GO term: zymosterol biosynthetic process
Species: Bos taurus
Database: Gene Ontology annotations
Description: The chemical reactions and pathways resulting in the formation of zymosterol, (5alpha-cholesta-8,24-dien-3beta-ol).
Identifier: GO:0036197
Synonyms: zymosterol anabolism; zymosterol biosynthesis; zymosterol formation; zymosterol synthesis
Parent terms: is a sterol biosynthetic process; is a zymosterol metabolic process; is a secondary alcohol biosynthetic process
Aspect: biological process
Evidence codes: IEA electronic annotation

Genes annotated directly: involved in, IEA (8):
FDFT1, NSDHL, PMVK, LSS, FDPS, LBR, HMGCR, MVD
